# PMC8965808-Table 2.xlsx-DOWN-Supplemantal Table 2 Down Regulated Genes Of HSPCs After Tratment With KG1 derived-EVs

Organism: Homo sapiens
Source: Enrichr library Rummagene signatures
Set type: gene sets mined from supplementary tables of open-access papers
Resource: https://rummagene.com/

Labelled down (926):
GUCD1 MRPS11 PADI4 CCND3 RRP1 LIPA NOP56 HBD ILF3 FBL MTHFD1 RNPS1 EIF4A3 NIPSNAP1 PGRMC1 SKP2 MIF ARPC1B LGALS9C PSMB1 MGST2 MASTL DHX33 HSPA14 POLE
PSMB5 FEN1 NDUFB6 UQCRFS1 CYTL1 SPC25 ACBD6 KLRG1 CTSW AUNIP FASTKD4 GALK1 SNRPA ALDH5A1 CHST13 AFG3L2 IPO11 SERPINE2 P4HB FABP5P3 TRMT5 CKB BRCA1 SNU13 NPM3
MTX1 SLC2A8 THEM6 TIMM21 STK32B TMEM97 MELK MLEC COL5A1 MRPL12 ERI1 ATP5PD NDUFS7 TOMM22 CENPN PDZD8 CISD1 WDR12 SNRPGP15 PREP MYDGF RPIA TUBA3C DNAJC9 PLD6
SGO2 AVPI1 MARS2 NAA38 EEF1B2 MTAP RAC3 SLC33A2 COQ3 OTUD3 EBPL TYMS CLYBL GRWD1 CD320 PDIA5 RPF2 GINS2 FH GSPT1 ALDH7A1 VKORC1 PMPCA GATM RRM2
GP9 THOC6 NDUFB3 REC8 CPAP MRPL50 LHX6 MCM3 PDCD2 GCAT KIF2C EXOSC9 NUDT6 CCNA2 IDH1 MIPEP HSPD1 CDC45 USP1 METTL13 MDN1 MRPS7 RPL36A RRS1 FAM217B
DPP3 SLIRP BCCIP SRSF1 ZWINT CCNE1 GMPS NUP85 RPS21 CDCA7L PAGR1 AURKB PRKCB PGRMC2 MCM8 MAT2A HAUS7 SF3A3 TBC1D10C ISY1 CDK1 DKC1 CFD AIF1L BOLA3
NDUFA11 PTMA EFTUD2 PRSS2 UTP4 CCNB2 NTMT1 CEBPA CHCHD2P9 CDC7 PUS7 IFITM1 CPVL DNMT3B HBB NAE1 FCER1G PA2G4 SLC29A1 ABCE1 GCHFR NPR3 TMA7 TPX2 CYC1
COMMD9 TACC3 ABRACL CHCHD4 POLA2 PRDX3 KAT2A SSB PTTG1 PEBP1 CKS2 SELL PRR32 UQCRHL NME2 SAAL1 PEMT MYOZ3 POLR2J3 PRPS2 UHRF1 KDM1A CHTF18 RUVBL2 BCL2L12
RRP7A S100A4 SHMT1 HES6 MICOS13 PSMC3 LIG1 TRPT1 PSME3 PTGES2 TENT5A SEPTIN9 MLKL MAD2L1 MCM10 FABP5 RRM1 POLR2I LHFPL2 PTTG3P LEF1 CHD1L PPIA TIMCC OIP5
C1QBP GGH CDCA7 CETN2 IPO4 SLC5A6 PAFAH1B3 MAD2L1BP CENPM CENPV TTLL12 TPI1 HSP90AA1 DDIAS MS4A3 PRIM2 MAPKAPK5 COMMD10 NDUFB7 SLC35B2 IGLL1 PDSS1 LMNB1 PSMD6 EXOSC7
PPAT SRSF10 MSH6 DUS1L DCTPP1 PFN1 SRI STMN3 SLC39A14 TOMM40 SFXN4 SCARB1 CUTA LSM5 DTL ATP5MC1 EBNA1BP2 TBC1D31 POLE2 MGST1 ATAD3C NDUFAB1 IGFBP7 LYAR ICMT
AKR7L PAICS TRMT112 AHSA1 RPUSD2 IFITM2 KIF22 MRPS15 CANX MRTO4 NCBP2L SNTB1 EXO1 RPA2 VRK1 NMRAL1 DTYMK POLR2J SIGMAR1 THOP1 TRA2B POLR2H ACTN1 TIGD5 YBX1
HJURP EIF4E2 KIAA0586 NIP7 TEDC2 MDH1 CAT CD52 GATD1 GMNN ALKBH2 COX7B CDCA5 TFDP1 HSP90AA4P FANCD2 DDB1 TIMM23B NTPCR HACD1 NFIB ATIC NHP2 INTS10 UBE2T
POC1A MRPL18 FANCI EBP ECI2 CTSC CCT3 SSR2 PRIM1 LRPPRC SLC38A10 UQCRH HMGB1 FANCG CHCHD10 SSRP1 RPL6 PGAM1 PFKFB4 PRSS1 NOP16 MRPL1 FAAP100 NCAPD3 CDC20
C5 PRPS1 GLO1 LSM7 RPA3 CSRP1 ISYNA1 TNFSF13B SNRNP40 SLC61A1 LRRC20 POLQ VGF EIF5AL1 HMBS POLR3G FCER1A CCNE2 TECR KPNA2 PRDX2 IMMT G6PD PRSS3P2 COX8A
SORD EGR1 PPT1 RAD54L COA3 GMPR TMED3 SRSF2 CRTAP CPA3 LPCAT1 PSMB8 RAB8A ARHGAP22 PLK4 RFC3 MACROH2A1 KLHL8 GPATCH4 CCT8 TRIP13 SDF2L1 DSCC1 ERP29 HNRNPR
SPIN4 ZMYM3 H2AX AIFM1 POLR1C IMP3 DHX9 TM7SF2 FKBP4 PAK1IP1 CNPY2 TOP2A MRPL24 AHCY RRP15 DCXR RAD51AP1 GTPBP4 SEH1L CCDC167 NPC2 ERLIN1 APEX1 IDH2 SIVA1
PGAM5 SNRPF MRPL46 PABIR2 AMD1 MTARC1 ERI3 NIT2 LAGE3 MLST8 RRP12 RFC4 IL17D EIF5A PGAM4 ADAM15 CKAP2L CNOT7 SAMM50 UBL5 SLC37A4 UQCRFS1P1 MAP6D1 STOML2 SDHB
NUCB2 HNRNPD TMEM109 CTSG AVP SNX5 CD33 MCM5 AURKAIP1 ALDOC HNRNPAB CARHSP1 FBLN1 ALDH18A1 GSTK1 PCLAF NUDT1 ATAD2 ACAD9 CHEK1 KATNB1 PNP CDCA8 CDC123 CEP78
ISY1-RAB43 DLK1 SDHA NDUFA3 FASTKD5 ZFP36L2 NME1 LSM4 ZMYND19 PRSS3 PHF19 AKR7A2 DHRS9 COX5B NEFH TMEM160 UNG LRR1 RRP7BP ZNF672 RNASEH2A PAQR4 NUP107 FBXO5 AP2S1
SLC22A16 FECH SNRPC NDUFS3 LYZ TTC13 HSPA8 PPA1 CEP55 CD300A C1QTNF4 NCAPG FKBP11 PRMT1 IGLL5 TMEM203 LMNB2 MRPL23 RCC1 UCK2 GPD1L RFC5 MCM6 PDIA6 NR2C2AP
SUPT16H GPSM2 ZCCHC17 TMEM250 POLR2F COX5A SKIC8 NAT10 YARS2 LRP3 CSE1L TMEM177 DIAPH3 PARPBP LRP8 POLR2J2 GEMIN4 NCBP2 PFAS SLC25A1 PDCD5 MIEF1 RECQL4 NUDC MRPL20
RPL29 ISOC1 HAT1 CTSA PTPMT1 BCS1L ACSS1 MYH10 MRPL37 RIOX1 CDCA4 CPSF1 DUT ELAC2 POLR1E ALG8 PEPD RPL36AL CDC25A EIF2B5 LGALS9B PSMG1 NINJ2 MCM7 NUCLEOLIN
NCAPG2 RNF113A ACLY STIL FAH AKR7A3 GLRX TSLIG3A MRPL3 NRARP MAD2L2 PRC1 SCD CALR TUBA1C SLC19A1 GAPDH GPS1 POP5 SLC25A5 PSMD1 POLD1 ANAPC11 NTHL1 STMN1
DDX41 KIFC1 BRIX1 NUP37 CTPS1 UROD GPHN POLR3K MAPKAPK3 ELOVL6 PNKP NSDHL TUFM DPM2 CLP1 MNS1 CCT7 VWCE CACYBP MAP7 GPI PRELID1 URI1 NUP35 CLEC2D
ACTL6A NUSAP1 TOMM5 UBASH3B NME4 CCDC138 SRM RUVBL1 NME1-NME2 QDPR MEGF6 LSS ATP5ME MANF EXOSC2 FDPS CHCHD2 SNRNP25 FASN AK2 DEPTOR OAF VMA21 ABHD14A SOD1
MRPS2 UTP14C ACOT7 GTPBP3 ANKRD9 GNL3 SURF6 BIRC5 ARHGDIA CCDC86 TOMM6 MCRIP2 AKR1B1 ZNF593 TFDP3 YIF1B H2AZ1 RPS24 PTTG2 CSTF3 MRPL35 PSMC1 SMS MRPL55 CFAP119
SMYD3 PIGU SVOPL TUBA1B HSD17B10 GCSH OSBPL1A SUSD3 STOM COA4 POP7 LAP3 ASCL2 ATAD3B KNOP1 RNASE3 CEP131 SLC2A5 BANF1 PRMT6 CSTF2 TMEM147 RNASE2 AIMP2 RASGRP2
UBE2C GNPDA1 PSMC3IP CALM3 SLC25A19 ING2 GAMT SH3BP1 POGLUT3 SDHC TUBB NAA15 UTP14A RGS18 MZB1 NDUFA13 MRPS26 VDAC3 PPHLN1 MLLT11 SLBP TUBB6 RAN CENPX CDK4
ENOPH1 RAB27B MCM2 TPST2 RPA1 COLGALT1 EIF4G1 WDR5 ALG3 ALYREF BST2 LDHA FOXM1 IFRD2 ISOC2 PTEN TUBA1A LRRCC1 UROS CKS1B ERH PRG2 POLR2D GGCT WDR54
AIF1 GEMIN6 RANBP1 POLE3 JMJD8 TMEM256 IMPA2 PTDSS1 PNPO HACD3 PPM1G HARS1 PSMD2 SF3B5 HROB MRPL11 ACAT1 ASF1B REXO2 CHEK2 PRKDC ELANE GINS3 METTL1 ATP5MC2
SPP1 CCT2 G3BP1 HPRT1 TIMM23 WDR74 BZW2 ADCK2 TRAP1 DUSP23 CLUH PNMA3 TUBA3D CTDSPL CELSR3 SLC17A9 ATP6V0E2 CMBL IMPDH1 NDUFA8 XXYLT1 HDDC3 UCHL5 MAGED1 SPINK2
DNAJA3 METAP1 RPL39L GLA CEP72 TRAPPC2L TSPAN13 GEMIN5 MRPL17 TXNDC17 MRPL4 ATP5MF MTFP1 NOP2 MPHOSPH10 RITA1 STUB1 POLA1 BYSL MAP4K1 BUD23 NOLC1 GTF3A NUP210 NREP
TUBA4A GTF2H4 GART TUBB4B KDELR2 ACAT2 ATP5PF E2F2 ODC1 HBQ1 DCUN1D5 ENDOG PHB1 DNAAF5 LAMTOR2 SIGLEC6 XRCC6 RPS7 AACS NDUFAF4 SLC25A22 DAD1 DIPK1B NUP205 CDK5RAP1
PDCL3 IMP4 SLC25A15 CHAF1B ENTR1 TMSB10 MCM4 HEATR1 BIN1 SMC2 MAGOH NME2P1 TCP1 EIF3G PRDX4 RAD51C TTC3 GALE ADSL TMA7B UQCRQ FAM216A HSP90AB1 FDFT1 APEX2
RBMX EEF1E1 JPT1 CBFB DPM3 SNRPG CDK2 U2AF1 COG2 ATAD3A LGALS9 GAR1 PYM1 ATP1B3 COMMD4 PCNA CENPW RRP1B LDHB OSTC HSP90AB3P TK1 VARS2 POLD2 MATK
SNRPD2 DHCR24 SSBP1 HAUS8 AURKA HADH TIMELESS IFITM3 CD93 NDUFS5 TUBG1 RPL34 HMGCS1 PDXP WDR90 MRPL43 EIF3B EXOSC5 RPUSD1 ORC1 THOC3 GATD3 PSMB2 COPS6 SYNCRIP
HDHD5

Study: PMC8965808
